Gm5347
Mus musculus, miEAA, miRTarBase mature

microRNAs (3):
- mmu-miR-669b-5p
- mmu-miR-126a-5p
- mmu-miR-5101
